# Mouse 237 L5 PT CTX

Organism: Mus musculus
Source: Enrichr library Allen Brain Atlas 10x scRNA 2021
Set type: marker genes of a cell type
Resource: https://portal.brain-map.org/

Up-regulated or higher (103):
AC156026.1, Acvr1b, Adam11, Adam9, Ak6, Asap2, AY036118, B230217C12Rik, Bnip3, Ccdc136, Ccdc92, Cds1, Cox17, Cspp1, Cst3, Cxxc4, Dctn3, Dcx, Dexi, Dnajc24, Dtnbp1, Eif2ak3, Ell2, Extl3, Fam32a,
Fkbp3, Fndc4, Focad, Gas6, Gk, Glmn, Gm15337, Gm21454, H2az2, Herpud1, Htr2a, Ing2, Kat14, Kif16b, Lasp1, Ldhb, Lgr4, Lrrc49, Lrrc8b, Lrrc8c, Lrrtm1, Lysmd2, Manf, Mgst3, Mia3,
Mkrn1, Mrpl33, Mrpl34, Mrps5, Mtln, Ndufa1, Ndufs5, Nefm, Nipal3, Nrip1, Nudt18, Pde6d, Pdzd2, Pink1, Pip4k2a, Pip4k2b, Plcb4, Pmepa1, Ppp1r7, Ptpn1, Rbm41, Rgma, Rhobtb2, Rn18s-rs5, Rnf13,
Scarb2, Scg3, Septin6, Sgk1, Sik2, Slc20a1, Slc26a4, Slc60a1, Slc6a15, Smim12, Snapc5, Snd1, Snrpb, Spata31f1a, Spcs1, Syt9, Tmem200a, Tmtc2, Tsc22d3, Tspan33, U2surp, Uqcrb, Vat1l, Wdpcp, Yeats4,
Ypel2, Zfp326, Zfp637

Down-regulated or lower (13):
Chrm3 Csmd3 Etl4 Fam174a Ftx Gng2 Lrrtm3 Lrrtm4 Mmp16 Slc35f1 Sorbs2 Syn2 Zeb2
